Atelis syndrome 1
Rattus norvegicus, Rat Genome Database disease ontology annotations

An autosomal recessive neurodevelopmental disorder characterized by global developmental delay with learning difficulties and poor overall growth with short stature and microcephaly. Caused by homozygous or compound heterozygous mutation in the SLF2 gene on chromosome 10q24.

Identifier: DOID:9006377
Synonyms: ATELS1; Mosaic Variegated Aneuploidy Syndrome 5; MVA5; POOR GROWTH, MICROCEPHALY, DEVELOPMENTAL DELAY, AND ANEMIA; SLF2-RELATED CONDITION
Parent terms: is a mosaic variegated aneuploidy syndrome; is a anemia; is a Developmental Disabilities; is a Atelis syndrome
Evidence codes: ISO sequence orthology

Genes annotated directly (1):
- Slf2 (SMC5/6 complex localization factor 2): ISO from OMIM; ISO from ClinVar PMID:25741868
